# trachea development (GO:0060438)

Organism: Drosophila melanogaster
Source: FlyEnrichr library GO Biological Process GeneRIF Predicted zscore
Set type: genes predicted for the term from their co-expression with genes already linked to it

Genes (36):
- sinu (sinuous)
- N (Notch)
- ed (echinoid)
- Acn (Acinus)
- uif (uninflatable)
- fra (frazzled)
- enok (enoki mushroom)
- pod1 (pod1 coronin)
- sdk (sidekick)
- trn (tartan)
- kug (kugelei)
- 18w (18 wheeler)
- pnut (peanut)
- Inx3 (Innexin 3)
- ec (echinus)
- Spt6 (Spt6)
- wg (wingless)
- ci (cubitus interruptus)
- Tnks (tankyrase)
- Wnt5 (Wnt oncogene analog 5)
- Delta (delta)
- ptc (patched)
- Psi (P-element somatic inhibitor)
- Utx (Utx histone demethylase)
- jing (jing)
- disp (dispatched)
- tgo (tango)
- pzg (putzig)
- shg (shotgun)
- robo2 (roundabout 2)
- tara (taranis)
- psq (pipsqueak)
- Inx2 (Innexin 2)
- dlp (dally-like)
- CtBP (C-terminal Binding Protein)
- Tollo (tollo)
